# hygrosensitive sensory organ

Organism: Drosophila melanogaster
Source: Alliance of Genome Resources curated wild-type expression

Any sense organ that is capable of some detection of humidity that is part of sensory perception of humidity.

Genes expressed here (1):
- Obp59a (Odorant-binding protein 59a): (adult stage, in situ reporter) PMID:30230472

Further genes annotated to more specific terms (3):
- Ir21a (Ionotropic receptor 21a)
- Ir25a (Ionotropic receptor 25a)
- Ir40a (Ionotropic receptor 40a)

Identifier: FBbt:00005161
Parent terms: is a sense organ; part of hygrosensory system
Child terms with annotated genes: sensillum of sacculus chamber II (3); sensillum of sacculus chamber I (3)
